Organism: Drosophila melanogaster
Source: Alliance of Genome Resources disease annotations
Evidence codes: IEA electronic annotation

Associated genes (1):
- Aldh7A1 (Aldehyde dehydrogenase 7 family member A1): implicated via orthology, IEA based on Aldh7a1 (Mmu), aldh7a1 (Dre)

Further genes annotated to more specific terms (1):
CG1983

Disease: pyridoxine-dependent epilepsy
An epilepsy that is characterized by intractable seizures within the first weeks to months of life that are not controlled with antiepileptic drugs but respond both clinically and electrographically to large daily supplements of pyridoxine.
Identifier: DOID:0080768
Synonyms: EPD; PDE; pyridoxine dependency; pyridoxine dependency with seizures; pyridoxine-dependent seizures; vitamin B6-dependent seizures
Parent terms: is a autosomal recessive disease; is a early-onset epilepsy
Child terms with annotated genes: early-onset vitamin B6-dependent epilepsy 4 (1); early-onset vitamin B6-dependent epilepsy 1 (1)
